Organism: Homo sapiens
Source: Human Phenotype Ontology gene annotations

Genes with this phenotype in their diseases (1):
- ZMPSTE24 (zinc metallopeptidase STE24): restrictive dermopathy 1 (OMIM:275210)

Phenotype: Hydropic placenta
An abnormality of the placenta in which there are numerous cystic spaces within the placenta as well as placental enlargement.
Identifier: HP:0011414
Synonyms: Hydrops of the placenta
Parent terms: is a Large placenta
